GO term: hydroperoxy icosatetraenoate dehydratase activity
Species: Gallus gallus
Database: Gene Ontology annotations
Description: A hydroperoxy icosatetraenoate = an oxoicosatetraenoate + H2O.
Identifier: GO:0106256
Parent terms: is a hydro-lyase activity
Aspect: molecular function
Evidence codes: IEA electronic annotation

Genes annotated directly (1):
- TBXAS1 (thromboxane A synthase 1): enables, IEA
